# PMC6912555 F1

Organism: Homo sapiens
Source: Enrichr library PFOCR Pathways 2023
Set type: genes read from a pathway figure of a published paper
Resource: https://pfocr.wikipathways.org/

Genes (10):
- PORCN (porcupine O-acyltransferase)
- GSK3B (glycogen synthase kinase 3 beta)
- RYK (receptor like tyrosine kinase)
- JUN (Jun proto-oncogene, AP-1 transcription factor subunit)
- TNKS (tankyrase)
- NLK (nemo like kinase)
- ZNRF3 (zinc and ring finger 3)
- APC (APC regulator of Wnt signaling pathway)
- LRP6 (LDL receptor related protein 6)
- RNF43 (ring finger protein 43)

Study: PMC6912555
